# Oxaprozin Potassium

Organism: Homo sapiens
Source: DSigDB
Evidence: approved drug, PubChem bioassay activity

Targets (2):
- PTGS1 (prostaglandin-endoperoxide synthase 1)
- PTGS2 (prostaglandin-endoperoxide synthase 2)
